positive regulation of low-density lipoprotein particle receptor binding (GO:1905597)
Homo sapiens, miEAA, GO Annotations indirect mature

microRNAs (7):
- hsa-miR-132-3p
- hsa-miR-1-3p
- hsa-miR-155-5p
- hsa-miR-133a-3p
- hsa-miR-769-3p
- hsa-miR-218-5p
- hsa-miR-206
